# queuosine nucleosidase activity

Organism: Homo sapiens
Source: Gene Ontology annotations
Aspect: molecular function
Evidence codes: IDA direct assay

Catalysis of the reaction: queuosine 5'-phosphate + H2O = queuine + D-ribose 5-phosphate.

Genes annotated directly (1):
- QNG1 (Q-nucleotide N-glycosylase 1): enables, IDA (part of tRNA queuosine(34) biosynthetic process from salvaged queuosine or its precursors; occurs in cytosol; has input CHEBI:194371; has output queuine) PMID:36610787

Identifier: GO:0106432
Synonyms: queuosine nucleoside glycosylase; tRNA queuosine nucleoside glycosylase
Parent terms: is a purine nucleosidase activity
